Organism: Danio rerio
Source: Alliance of Genome Resources curated wild-type expression
Aspect: zebrafish anatomy

Genes expressed here (2):
- bmpr2b (bone morphogenetic protein receptor type 2b): (Adult, RNA in situ) PMID:27642754
- ight (immunoglobulin heavy constant tau): (Adult, immunohistochemistry) PMID:33858963

Structure: zona radiata
Acellular anatomic structure that is a layer that  separates the developing oocyte and the granulosa cell layer.
Identifier: ZFA:0001111
Synonyms: vitelline envelope
Parent terms: is a anatomical entity; is a acellular anatomical structure; part of ovarian follicle
